Organism: Caenorhabditis elegans
Source: WormBase anatomy annotations

Genes expressed here (4):
- egl-18 (Putative transcription factor egl-18): WBPaper00004833
- elt-6 (Transcription factor elt-6): WBPaper00004833
- fkh-4 (Forkhead box protein fkh-4): WBPaper00040986
- hcp-3 (Histone H3-like centromeric protein hcp-3): uncertain, WBPaper00005281

Structure: ABarpaaapa
embryonic cell
Identifier: WBbt:0006252
Parent terms: is a embryonic cell
